Disease: Vertebral, Cardiac, Renal, and Limb Defects Syndrome 1
Species: Rattus norvegicus
Database: Rat Genome Database disease ontology annotations
Description: An autosomal recessive congenital malformation syndrome characterized by vertebral segmentation abnormalities, congenital cardiac defects, renal defects, and distal mild limb defects. (OMIM)
Identifier: DOID:9005044
Synonyms: 3-HYDROXYANTHRANILIC ACIDEMIA; congenital NAD deficiency disorder 1; HAAO-RELATED DISORDER; VCRL1
Parent terms: is a Vertebral, Cardiac, Renal, and Limb Defects Syndromes
Evidence codes: ISO sequence orthology

Genes annotated directly (2):
- Nadsyn1 (NAD synthetase 1): ISO from ClinVar PMID:31883644
- Haao (3-hydroxyanthranilate 3,4-dioxygenase): ISO from OMIM; ISO from ClinVar PMID:25741868
